Organism: Homo sapiens
Source: miEAA, miRBase Seed family mature

microRNAs (2):
- hsa-miR-548u
- hsa-miR-7161-5p

microRNA set: AAAGACU
